# ribosome

Organism: Xenopus tropicalis
Source: Gene Ontology annotations
Aspect: cellular component
Evidence codes: IBA biological aspect of ancestor; IEA electronic annotation; ISS sequence or structural similarity

An intracellular organelle, about 200 A in diameter, consisting of RNA and protein. It is the site of protein biosynthesis resulting from translation of messenger RNA (mRNA). It consists of two subunits, one large and one small, each containing only protein and RNA. Both the ribosome and its subunits are characterized by their sedimentation coefficients, expressed in Svedberg units (symbol: S). Hence, the prokaryotic ribosome (70S) comprises a large (50S) subunit and a small (30S) subunit, while the eukaryotic ribosome (80S) comprises a large (60S) subunit and a small (40S) subunit. Two sites on the ribosomal large subunit are involved in translation, namely the aminoacyl site (A site) and peptidyl site (P site). Ribosomes from prokaryotes, eukaryotes, mitochondria, and chloroplasts have characteristically distinct ribosomal proteins.

Genes annotated directly (3):
- hspa14 (heat shock protein family A (Hsp70) member 14): colocalizes with, ISS
- mrps7 (mitochondrial ribosomal protein S7): is active in, IBA
- rps5 (ribosomal protein S5): is active in, IBA

Genes annotated directly: located in, IEA (107):
- fau (Finkel-Biskis-Reilly murine sarcoma virus (FBR-MuSV) ubiquitously expressed)
- mrpl11 (mitochondrial ribosomal protein L11)
- mrpl12 (mitochondrial ribosomal protein L12)
- mrpl14 (mitochondrial ribosomal protein L14)
- mrpl16 (mitochondrial ribosomal protein L16)
- mrpl17 (mitochondrial ribosomal protein L17)
- mrpl18 (mitochondrial ribosomal protein L18)
- mrpl19 (mitochondrial ribosomal protein L19)
- mrpl2 (mitochondrial ribosomal protein L2)
- mrpl20 (mitochondrial ribosomal protein L20)
- mrpl21 (mitochondrial ribosomal protein L21)
- mrpl22 (mitochondrial ribosomal protein L22)
- mrpl23 (mitochondrial ribosomal protein L23)
- mrpl24 (mitochondrial ribosomal protein L24)
- mrpl27 (mitochondrial ribosomal protein L27)
- mrpl3 (mitochondrial ribosomal protein L3)
- mrpl33 (mitochondrial ribosomal protein L33)
- mrpl34 (mitochondrial ribosomal protein L34)
- mrpl35 (mitochondrial ribosomal protein L35)
- mrpl37 (mitochondrial ribosomal protein L37)
- mrpl47 (mitochondrial ribosomal protein L47)
- mrpl49 (mitochondrial ribosomal protein L49)
- mrpl9 (mitochondrial ribosomal protein L9)
- mrps10 (mitochondrial ribosomal protein S10)
- mrps11 (mitochondrial ribosomal protein S11)
- mrps14 (mitochondrial ribosomal protein S14)
- mrps15 (mitochondrial ribosomal protein S15)
- mrps16 (mitochondrial ribosomal protein S16)
- mrps17 (mitochondrial ribosomal protein S17)
- mrps18a (mitochondrial ribosomal protein S18A)
- mrps18b (mitochondrial ribosomal protein S18B)
- mrps18c (mitochondrial ribosomal protein S18C)
- mrps21 (mitochondrial ribosomal protein S21)
- mrps23 (mitochondrial ribosomal protein S23)
- mrps2l (28S ribosomal protein S2, mitochondrial-like)
- mrps30 (mitochondrial ribosomal protein S30)
- mrps5 (mitochondrial ribosomal protein S5)
- mrps6 (mitochondrial ribosomal protein S6)
- mrps9 (mitochondrial ribosomal protein S9)
- rbm6 (RNA binding motif protein 6)
- rpl10 (ribosomal protein L10)
- rpl11 (ribosomal protein L11)
- rpl12 (ribosomal protein L12)
- rpl13 (ribosomal protein L13)
- rpl14 (ribosomal protein L14)
- rpl15 (ribosomal protein L15)
- rpl17 (ribosomal protein L17)
- rpl18 (ribosomal protein L18)
- rpl18a (ribosomal protein L18a)
- rpl19 (ribosomal protein L19)
- rpl21 (ribosomal protein L21)
- rpl22 (ribosomal protein L22)
- rpl22l1 (ribosomal protein L22 like 1)
- rpl23 (ribosomal protein L23)
- rpl23a (ribosomal protein L23a)
- rpl26l1 (ribosomal protein L26 like 1)
- rpl27 (ribosomal protein L27)
- rpl27a (ribosomal protein L27a)
- rpl28 (ribosomal protein L28)
- rpl29 (ribosomal protein L29)
- rpl3 (ribosomal protein L3)
- rpl31 (ribosomal protein L31)
- rpl32 (ribosomal protein L32)
- rpl34 (ribosomal protein L34)
- rpl35 (ribosomal protein L35)
- rpl35a (ribosomal protein L35a)
- rpl36 (ribosomal protein L36)
- rpl36a (ribosomal protein L36a)
- rpl37 (ribosomal protein L37)
- rpl37a (ribosomal protein L37a)
- rpl38 (ribosomal protein L38)
- rpl39 (ribosomal protein L39)
- rpl3l (ribosomal protein L3 like)
- rpl4 (ribosomal protein L4)
- rpl5 (ribosomal protein L5)
- rpl6 (ribosomal protein L6)
- rpl8 (ribosomal protein L8)
- rpl9 (ribosomal protein L9)
- rplp1 (ribosomal protein, large, P1)
- rplp2 (ribosomal protein lateral stalk subunit P2)
- rplp2l (60s acidic ribosomal protein p2 like)
- rps11 (ribosomal protein S11)
- rps12 (ribosomal protein S12)
- rps13 (ribosomal protein S13)
- rps14 (ribosomal protein S14)
- rps15 (ribosomal protein S15)
- rps15a (ribosomal protein S15a)
- rps16 (ribosomal protein S16)
- rps17 (ribosomal protein S17)
- rps18 (ribosomal protein S18)
- rps19 (ribosomal protein S19)
- rps2 (ribosomal protein S2)
- rps21 (ribosomal protein S21)
- rps24 (ribosomal protein S24)
- rps26 (ribosomal protein S26)
- rps27 (ribosomal protein S27)
- rps27a (ribosomal protein S27a)
- rps27l (ribosomal protein S27-like)
- rps28 (ribosomal protein S28)
- rps29 (ribosomal protein S29)
- rps3a (ribosomal protein S3A)
- rps4x (ribosomal protein S4 X-linked)
- rps6 (ribosomal protein S6)
- rps7 (ribosomal protein S7)
- rps8 (ribosomal protein S8)
- rpsa (ribosomal protein SA)
- uba52 (ubiquitin A-52 residue ribosomal protein fusion product 1)

Genes annotated directly: located in, IEA | is active in, IBA (5):
mrpl13 mrpl4 mrps12 rpl13a rps23

Further genes annotated to more specific terms (46):
cdr2l, chchd1, dap3, mettl17, mrpl1, mrpl10, mrpl15, mrpl28, mrpl30, mrpl32, mrpl38, mrpl40, mrpl41, mrpl42, mrpl43, mrpl45, mrpl46, mrpl48, mrpl51, mrpl52, mrpl53, mrpl54, mrpl55, mrpl57, mrps2,
mrps22, mrps26, mrps27, mrps28, mrps31, mrps35, mtg1, pelo, rpl10a, rpl24, rpl30, rpl7, rpl7a, rpl7l1, rplp0, rps10, rps20, rps25, rps3, rps9, ubc

Identifier: GO:0005840
Parent terms: is a intracellular membraneless organelle
Child terms with annotated genes: organellar ribosome (62); cytosolic ribosome (79); ribosomal subunit (136)
